Organism: Homo sapiens
Source: Enrichr library Rare Diseases AutoRIF ARCHS4 Predictions
Set type: genes associated with a disease
Resource: https://amp.pharm.mssm.edu/geneshot/

Genes (200):
ACADVL, ACTN1, ACTN4, ADAM15, ADRM1, AKT1, AKT1S1, ANAPC2, ANKRD52, ANXA11, ANXA6, AP2M1, APH1A, BAG6, BCL9L, BLTP2, BSG, CALR, CAPN1, CAPN2, CAPNS1, CAV1, CAVIN1, CAVIN3, CCAR2,
CCDC71, CD151, CDC25B, CDC37, CENPB, CERS2, CFL1, CHPF2, CIC, CLPTM1, CLUH, CNOT12, COPG1, CORO1B, CRTAP, CTDSP1, CTNNA1, CUEDC1, DAP, DNM2, DRAP1, ECE1, EEF1D, EHBP1L1, EHD2,
EIF3B, EIF4G1, EIF4H, EIF6, EML3, EPHA2, ERF, ESRRA, ESYT1, ESYT2, FAM120A, FASTK, FBXL6, FKBP1A, FLII, FLNA, FLNB, FOSL1, GALNT2, GANAB, GCN1, GIPC1, GNAI2, GNB2, HDGF,
HDLBP, HNRNPUL1, INF2, INPPL1, INTS1, IRAK1, ISY1-RAB43, ITGA3, ITPR3, KDM5C, KLF16, LAMB2, LAMP1, LASP1, LGALS1, LGALS3BP, LMF2, LMNB2, LRP10, LRRC59, MAF1, MAFK, MAN1B1, MAP3K6, MGAT1,
MGAT4B, MINK1, MOGS, MPRIP, MSN, MVP, MYH9, MYO1C, MYOF, NCLN, NDOR1, NDST1, NELFB, NFE2L1, NHERF2, NIBAN2, NOP9, NT5E, NUCB1, OGDH, P4HB, PCNX3, PDLIM7, PES1, PHLDA2,
PIEZO1, PKM, PLEC, PLIN3, PLOD3, PLP2, PLXNB2, PNPLA6, PPP6R1, PRKCSH, PSMD2, PTBP1, PTPA, PTTG1IP, PXN, PYGB, RAB1B, RAB35, RAB5C, RARG, RER1, RHOC, RNH1, RPN1, RPS6KA4,
RUSF1, S100A11, S100A16, SART1, SBF1, SCAF1, SCRIB, SDF4, SEC61A1, SEPTIN9, SH3BP5L, SHC1, SKIC2, SLC12A4, SLC27A4, SLC38A10, SLC39A13, SLC39A7, SLC4A2, SMG5, SPR, SQSTM1, STEAP3, SUPT5H, SUPT6H,
SURF4, SZRD1, TAGLN2, TAOK2, TBC1D9B, TFE3, TLN1, TMED9, TMEM109, TMEM259, TMEM43, TNFRSF12A, TPD52L2, TRAF7, TSPO, TUBB4B, U2AF2, UPF1, USP5, WDR1, WDR81, XAB2, ZDHHC5, ZNF865, ZYX

Gene list: Mandibuloacral dysplasia with type A lipodystrophy
